Organism: Drosophila melanogaster
Source: FlyEnrichr library GO Biological Process 2018
Set type: genes annotated to a Gene Ontology biological process

Genes (19):
- Traf4 (TNF-receptor-associated factor 4)
- sigmar (salivary glands marred)
- hep (hemipterous)
- PEK (pancreatic eIF-2alpha kinase)
- Cka (Connector of kinase to AP-1)
- Alg-2 (Apoptosis-linked gene-2)
- ALiX (ALG-2 interacting protein X)
- Tak1 (TGF-beta activated kinase 1)
- grnd (grindelwald)
- ben (bendless)
- slpr (slipper)
- Ask1 (Apoptotic signal-regulating kinase 1)
- crc (cryptocephal)
- Mekk1 (Mekk1)
- rdx (roadkill)
- Mnn1 (Menin 1)
- hppy (happyhour)
- Crk (Crk oncogene)
- Atg9 (Autophagy-related 9)

Set: positive regulation of JNK cascade (GO:0046330)
